# SIN3A-related intellectual disability syndrome due to a point mutation

Organism: Homo sapiens
Source: GenCC gene-disease validity submissions

Genes (2):
- SIN3B (SIN3 transcription regulator family member B): supportive (autosomal dominant, Orphanet) PMID:33811806
- SIN3A (SIN3 transcription regulator family member A): supportive (autosomal dominant, Orphanet) PMID:27399968

Identifier: MONDO:0044700
